# Doxylamine H1-Antihistamine Action

Organism: Homo sapiens
Source: PathWhiz, Enrichment Map gene sets

Genes (8):
GNAQ, GNB1, GNG2, HRH1, ITPR1, NFKB1, PLCB1, PRKCB

Identifier: PW059730
